Organism: Mus musculus
Source: Enrichr library MGI Mammalian Phenotype 2017
Set type: genes associated with a phenotype

Genes (33):
- Nell1 (NEL-like 1)
- Hoxa1 (homeobox A1)
- Tor1a (torsin family 1, member A (torsin A))
- Cdh23 (cadherin related 23 (otocadherin))
- Myog (myogenin)
- PCDHG
- Gabrb3 (GABRB3, gamma-aminobutyric acid type A receptor subunit beta 3)
- Atp8a2 (ATPase, aminophospholipid transporter-like, class I, type 8A, member 2)
- Hprt1 (hypoxanthine phosphoribosyltransferase 1)
- Pcdh15 (protocadherin 15)
- Myo6 (myosin VI)
- Atp2b2 (ATPase, Ca++ transporting, plasma membrane 2)
- Drd3 (dopamine receptor D3)
- KCNE1B
- Foxp2 (forkhead box P2)
- Gria2 (glutamate receptor, ionotropic, AMPA2 (alpha 2))
- Nid1 (nidogen 1)
- Espn (espin)
- Polb (polymerase (DNA directed), beta)
- Afg3l2 (AFG3-like AAA ATPase 2)
- Mmp24 (matrix metallopeptidase 24)
- Olig2 (oligodendrocyte transcription factor 2)
- Ush1g (USH1 protein network component sans)
- Kcna1 (potassium voltage-gated channel, shaker-related subfamily, member 1)
- Hoxb1 (homeobox B1)
- Rnd3 (Rho family GTPase 3)
- Grid2 (glutamate receptor, ionotropic, delta 2)
- Grxcr1 (glutaredoxin, cysteine rich 1)
- Fezf1 (Fez family zinc finger 1)
- Bckdk (branched chain ketoacid dehydrogenase kinase)
- Npas3 (neuronal PAS domain protein 3)
- Scn8a (sodium channel, voltage-gated, type VIII, alpha)
- Slc17a6 (solute carrier family 17 (sodium-dependent inorganic phosphate cotransporter), member 6)

Gene list: MP:0001961 abnormal reflex
